microRNA set: Dnajb1
Species: Mus musculus
Database: miEAA, miRTarBase mature

microRNAs (12):
- mmu-miR-290a-3p
- mmu-miR-467a-5p
- mmu-miR-759
- mmu-miR-362-3p
- mmu-miR-378a-3p
- mmu-miR-1983
- mmu-miR-292a-3p
- mmu-miR-466i-3p
- mmu-miR-155-3p
- mmu-miR-1927
- mmu-miR-412-3p
- mmu-miR-329-3p
